Organism: Mus musculus
Source: Mouse Genome Informatics, Mammalian Phenotype annotations of single-gene genotypes

Genes whose perturbation gives this phenotype (4):
- Bahd1 (bromo adjacent homology domain containing 1): Bahd1<tm2b(KOMP)Wtsi>/Bahd1<+>
- Cog6 (component of oligomeric golgi complex 6): Cog6<tm1a(EUCOMM)Wtsi>/Cog6<tm1a(EUCOMM)Wtsi>
- Gmds (GDP-mannose 4, 6-dehydratase): Gmds<tm1a(KOMP)Wtsi>/Gmds<tm1a(KOMP)Wtsi>
- Sik3 (SIK family kinase 3): Sik3<tm1a(EUCOMM)Hmgu>/Sik3<tm1a(EUCOMM)Hmgu>

Further genes annotated to more specific terms (9):
- Gimap6 (GTPase, IMAP family member 6)
- Pdgfc (platelet-derived growth factor, C polypeptide)
- Bach2 (BTB and CNC homology, basic leucine zipper transcription factor 2)
- Pepd (peptidase D)
- Prkab1 (protein kinase, AMP-activated, beta 1 non-catalytic subunit)
- Arpc1b (actin related protein 2/3 complex, subunit 1B)
- Pip4p1 (phosphatidylinositol-4,5-bisphosphate 4-phosphatase 1)
- Dph6 (diphthamine biosynthesis 6)
- Adrb3 (adrenergic receptor, beta 3)

Phenotype: increased CD4-negative NK T cell number
increase in the number of CD4-negative NK T cells
Identifier: MP:0013511
Parent terms: is a increased NK T cell number; is a abnormal CD4-negative NK T cell number
Child terms with annotated genes: increased memory-marker CD4-negative NK T cell number (7); increased KLRG1-positive CD4-negative NK T cell number (2); increased CD4-negative, CD25-positive NK T cell number (3)
